NAD+ catabolic process
Aspergillus nidulans FGSC A4, Gene Ontology annotations

The chemical reactions and pathways resulting in the breakdown of nicotinamide adenine dinucleotide (NAD+), a coenzyme that interconverts with its reduced form, NADH, in many redox and catabolic reactions.

Identifier: GO:0019677
Synonyms: NAD (oxidized) catabolic process; NAD (oxidized) catabolism; NAD (reduced) catabolic process; NAD (reduced) catabolism; NAD breakdown; NAD catabolic process
Parent terms: is a purine nucleotide catabolic process; is a pyridine nucleotide catabolic process; is a NAD+ metabolic process
Aspect: biological process
Evidence codes: IBA biological aspect of ancestor; IEA electronic annotation

Genes annotated directly (3):
- ANIA_08204 (NAD(+) diphosphatase): involved in, IBA
- ANIA_09402 (uncharacterized protein): involved in, IEA
- ANIA_10096 (NUDIX hydrolase): involved in, IBA
